# interleukin-34-mediated signaling pathway

Organism: Mus musculus
Source: Gene Ontology annotations
Aspect: biological process
Evidence codes: IEA electronic annotation; ISO sequence orthology

The series of molecular signals initiated by interleukin-34 binding to its receptor on the surface of a target cell, and ending with the regulation of a downstream cellular process, e.g. transcription.

Genes annotated directly (3):
- Il34 (interleukin 34): involved in, IEA; ISO
- Mapk3 (mitogen-activated protein kinase 3): involved in, IEA; ISO
- Mapk1 (mitogen-activated protein kinase 1): involved in, IEA; ISO

Identifier: GO:0061514
Parent terms: is a cytokine-mediated signaling pathway
